microRNA set: C20orf194
Species: Homo sapiens
Database: miEAA, miRTarBase mature

microRNAs (19):
- hsa-miR-1277-5p
- hsa-miR-21-5p
- hsa-miR-3158-3p
- hsa-miR-335-5p
- hsa-miR-3614-3p
- hsa-miR-3667-3p
- hsa-miR-3671
- hsa-miR-4263
- hsa-miR-4297
- hsa-miR-4446-3p
- hsa-miR-5088-5p
- hsa-miR-5581-5p
- hsa-miR-576-5p
- hsa-miR-607
- hsa-miR-6780a-3p
- hsa-miR-6815-3p
- hsa-miR-6849-3p
- hsa-miR-6881-3p
- hsa-miR-7111-3p
